GO term: lateral cell cortex
Species: Candidozyma auris
Database: Gene Ontology annotations
Description: The region directly beneath the plasma membrane of the lateral portion of the cell.
Identifier: GO:0097575
Parent terms: is a cell cortex region; part of lateral part of cell
Aspect: cellular component
Evidence codes: IEA electronic annotation

Genes annotated directly (3):
- B9J08_000269: located in, IEA
- B9J08_000492: located in, IEA
- B9J08_001780: located in, IEA
